# phosphatidylinositol-3,4,5-trisphosphate binding

Organism: Dictyostelium discoideum
Source: Gene Ontology annotations
Aspect: molecular function
Evidence codes: HDA high-throughput direct assay; IDA direct assay; IEA electronic annotation

Binding to phosphatidylinositol-3,4,5-trisphosphate, a derivative of phosphatidylinositol in which the inositol ring is phosphorylated at the 3', 4' and 5' positions.

Genes annotated directly (18):
- DDB_G0293920 (hypothetical protein): enables, IDA PMID:33978708
- DDB_G0274775 (hypothetical protein): enables, IDA PMID:20547830; IEA
- dagA (PH domain-containing protein): enables, IDA PMID:15668169
- DDB_G0271806 (RapGAP/RanGAP domain-containing protein): enables, IDA PMID:20547830
- DDB_G0292622 (hypothetical protein): enables, IDA PMID:20547830
- phdA (PH domain-containing protein): enables, HDA PMID:20547830
- myoE (class I myosin): enables, IDA PMID:22296834
- wasA (Wiscott-Aldrich syndrome protein): enables, IDA PMID:15728724
- pkbA (AKT family protein kinase): enables, IDA PMID:10192918; HDA PMID:20547830; IEA
- talB (hypothetical protein): enables, IDA PMID:30946777
- DDB_G0282055 (C2 domain-containing protein): enables, IDA PMID:36524124
- accA (acetyl-CoA carboxylase): enables, HDA PMID:20547830
- myoD (class I myosin): enables, HDA PMID:20547830; IDA PMID:22296834
- talA (hypothetical protein): enables, IDA PMID:22826231
- myoF (class I myosin): enables, HDA PMID:20547830; IDA PMID:22296834
- DDB_G0269272 (hypothetical protein): enables, IDA PMID:35186938
- gxcDD (Arf GTPase activating protein): enables, IDA PMID:17584488
- DDB_G0272486 (Arf guanyl-nucleotide exchange factor): enables, IDA PMID:23915312

Genes annotated directly: enables, IEA (8):
- DDB_G0281265 (hypothetical protein)
- xacC (PH domain-containing protein)
- DDB_G0271108 (hypothetical protein)
- DDB_G0286695 (Arf GTPase activating protein)
- gxcK (RhoGEF domain-containing protein)
- DDB_G0293166 (hypothetical protein)
- DDB_G0289979 (C2 calcium/lipid-binding region-containing protein)
- DDB_G0272971 (hypothetical protein)

Identifier: GO:0005547
Synonyms: PIP3 binding
Parent terms: is a anion binding; is a phosphatidylinositol phosphate binding
